# eukaryotic 48s preinitiation complex

Organism: Homo sapiens
Source: Harmonizome dataset COMPARTMENTS Curated Protein Localization Evidence Scores
Set type: cellular component
Association: protein-cellular component associations by integrating evidence from manual literature curation
Measurement: association by literature curation

A protein complex composed of the small ribosomal subunit, eIF3, eIF1A, methionyl-initiatior methionine and a capped mRNA. The complex is initially positioned at the 5'-end of the capped mRNA. (Gene Ontology, GO_0033290)

Genes (14):
- EIF3C (eukaryotic translation initiation factor 3 subunit C)
- EIF3E (eukaryotic translation initiation factor 3 subunit E)
- EIF3B (eukaryotic translation initiation factor 3 subunit B)
- EIF3A (eukaryotic translation initiation factor 3 subunit A)
- EIF3M (eukaryotic translation initiation factor 3 subunit M)
- EIF3L (eukaryotic translation initiation factor 3 subunit L)
- EIF3K (eukaryotic translation initiation factor 3 subunit K)
- EIF3J (eukaryotic translation initiation factor 3 subunit J)
- EIF3I (eukaryotic translation initiation factor 3 subunit I)
- EIF3H (eukaryotic translation initiation factor 3 subunit H)
- EIF3CL (eukaryotic translation initiation factor 3 subunit C like)
- EIF3G (eukaryotic translation initiation factor 3 subunit G)
- EIF3D (eukaryotic translation initiation factor 3 subunit D)
- EIF3F (eukaryotic translation initiation factor 3 subunit F)
